# ectopic cleavage furrows early emb WBPhenotype:0001132

Organism: Caenorhabditis elegans
Source: WormEnrichr library Phenotypes WormBase 2018
Set type: genes associated with a phenotype

Genes (57):
tbg-1 mix-1 pold-1 tbb-2 pri-2 spd-2 spd-5 smc-4 rfc-1 zyg-9 lig-1 spt-16 F33D11.10 pcn-1 vrk-1 mfap-1 lrr-1 dli-1 top-2 mbk-2 dao-5 rpb-11 pid-3 rfl-1 T04A8.7
cyb-3 ran-3 air-1 rfc-4 F55A3.7 mcm-5 T24C4.5 rfc-3 rpa-1 ify-1 cdc-48.2 mel-28 ZK1127.5 K08E5.4 mcm-6 rsa-1 knl-2 sds-22 rga-3 ndc-80 ptr-2 dut-1 cogc-6 npp-9 tac-1
rnr-1 cin-4 cyk-4 pri-1 cdc-48.1 rpn-9 cdl-1
